PCED1B (Homo sapiens): relations recorded in curated interaction databases

PCED1B interacts with ADGRG2 (HPRD) [PMID 15174051]; ADRA1B (HPRD) [PMID 15174051]; AGA (HPRD) [PMID 15174051]; AHSG (HPRD) [PMID 15174051]; ALB (IntAct/HPRD) [PMID 15174051]; AMPD3 (HPRD) [PMID 15174051]; AP1M1 (HPRD) [PMID 15174051]; AP4E1 (HPRD) [PMID 15174051]; APOA1 (HPRD) [PMID 15174051]; APOA2 (HPRD) [PMID 15174051]; APOA4 (HPRD) [PMID 15174051]; APOC1 (HPRD) [PMID 15174051]; APOC2 (HPRD) [PMID 15174051]; APOC3 (HPRD) [PMID 15174051]; APOE (HPRD) [PMID 15174051]; ATM (HPRD) [PMID 15174051]; BBC3 (HPRD) [PMID 15174051]; CABLES1 (HPRD) [PMID 15174051]; CAMTA1 (HPRD) [PMID 15174051]; CDC45 (HPRD) [PMID 15174051]; CDCP1 (HPRD) [PMID 15174051]; CEP44 (HPRD) [PMID 15174051]; CFB (HPRD) [PMID 15174051]; CFD (HPRD) [PMID 15174051]; CFH (HPRD) [PMID 15174051].
PCED1B interacts with CHKB (HPRD) [PMID 15174051]; CLCA2 (HPRD) [PMID 15174051]; CNOT1 (HPRD) [PMID 15174051]; CRB1 (HPRD) [PMID 15174051]; CROT (HPRD) [PMID 15174051]; CST3 (HPRD) [PMID 15174051]; CTSL (HPRD) [PMID 15174051]; DCD (HPRD) [PMID 15174051]; DERL1 (HPRD) [PMID 15174051]; DGKG (HPRD) [PMID 15174051]; DICER1 (HPRD) [PMID 15174051]; DMD (HPRD) [PMID 15174051]; F2 (HPRD) [PMID 15174051]; F7 (HPRD) [PMID 15174051]; FGA (HPRD) [PMID 15174051]; FN1 (HPRD) [PMID 15174051]; GABBR1 (HPRD) [PMID 15174051]; GARIN5B (HPRD) [PMID 15174051]; GCN1 (HPRD) [PMID 15174051]; GFAP (HPRD) [PMID 15174051]; GJC2 (HPRD) [PMID 15174051]; GRAP2 (HPRD) [PMID 15174051]; GSN (HPRD) [PMID 15174051]; HP (HPRD) [PMID 15174051]; HPX (HPRD) [PMID 15174051].
PCED1B interacts with IGDCC4 (HPRD) [PMID 15174051]; IGHG1 (HPRD) [PMID 15174051]; IGKC (HPRD) [PMID 15174051]; ITGA2 (HPRD) [PMID 15174051]; ITGB5 (HPRD) [PMID 15174051]; ITIH1 (HPRD) [PMID 15174051]; JARID2 (HPRD) [PMID 15174051]; KCNMA1 (HPRD) [PMID 15174051]; KLK3 (HPRD) [PMID 15174051]; KRT1 (HPRD) [PMID 15174051]; KRT10 (HPRD) [PMID 15174051]; KRT13 (HPRD) [PMID 15174051]; KRT14 (HPRD) [PMID 15174051]; KRT16 (HPRD) [PMID 15174051]; KRT5 (HPRD) [PMID 15174051]; KRT6A (HPRD) [PMID 15174051]; KRT6B (HPRD) [PMID 15174051]; KRT9 (HPRD) [PMID 15174051]; LAT (HPRD) [PMID 15174051]; LDB3 (HPRD) [PMID 15174051]; MIA2 (HPRD) [PMID 15174051]; MYL4 (HPRD) [PMID 15174051]; NCOA3 (HPRD) [PMID 15174051]; NLRC4 (HPRD) [PMID 15174051]; NME7 (BioGRID) [PMID 26186194].
PCED1B interacts with NOTCH2NLA (IntAct/BioGRID) [PMID 25416956]; NPHS1 (HPRD) [PMID 15174051]; OBSL1 (HPRD) [PMID 15174051]; OR2T6 (HPRD) [PMID 15174051]; OR3A2 (HPRD) [PMID 15174051]; OR8D2 (HPRD) [PMID 15174051]; PALB2 (HPRD) [PMID 15174051]; PCDH1 (HPRD) [PMID 15174051]; PDE4B (HPRD) [PMID 15174051]; PDZRN4 (HPRD) [PMID 15174051]; PEG3 (HPRD) [PMID 15174051]; PF4V1 (HPRD) [PMID 15174051]; PLA2G4F (HPRD) [PMID 15174051]; PLAG1 (HPRD) [PMID 15174051]; POU6F2 (HPRD) [PMID 15174051]; PPBP (HPRD) [PMID 15174051]; PRG4 (HPRD) [PMID 15174051]; PRSS3 (HPRD) [PMID 15174051]; QTRT2 (HPRD) [PMID 15174051]; RANBP2 (HPRD) [PMID 15174051]; RANBP3 (HPRD) [PMID 15174051]; RESF1 (HPRD) [PMID 15174051]; RIGI (BioGRID) [PMID 32513696]; RLF (HPRD) [PMID 15174051]; RYR2 (HPRD) [PMID 15174051].
PCED1B interacts with S100PBP (IntAct/BioGRID) [PMID 26186194, 28514442, 33961781]; SACS (HPRD) [PMID 15174051]; SCAF1 (HPRD) [PMID 15174051]; SCN5A (HPRD) [PMID 15174051]; SEC61B (HPRD) [PMID 15174051]; SEMA6C (HPRD) [PMID 15174051]; SERPING1 (HPRD) [PMID 15174051]; SETX (HPRD) [PMID 15174051]; SGO2 (HPRD) [PMID 15174051]; SH3BP5 (HPRD) [PMID 15174051]; SLA2 (HPRD) [PMID 15174051]; SLC1A5 (HPRD) [PMID 15174051]; SLC25A13 (HPRD) [PMID 15174051]; SLC9A8 (HPRD) [PMID 15174051]; SORBS3 (HPRD) [PMID 15174051]; SPAST (HPRD) [PMID 15174051]; SPATA31A7 (HPRD) [PMID 15174051]; ST13 (HPRD) [PMID 15174051]; THRAP3 (HPRD) [PMID 15174051]; TIAM1 (HPRD) [PMID 15174051]; TLN2 (HPRD) [PMID 15174051]; TMEM115 (HPRD) [PMID 15174051]; TRAPPC11 (HPRD) [PMID 15174051]; TSC22D1 (HPRD) [PMID 15174051]; TTN (HPRD) [PMID 15174051].
PCED1B interacts with TTPAL (HPRD) [PMID 15174051]; TTR (HPRD) [PMID 15174051]; ZFR (BioGRID) [PMID 26186194, 33961781]; ZNF232 (HPRD) [PMID 15174051]; ZNF292 (HPRD) [PMID 15174051].